Gene set: G43669FQ
Species: Homo sapiens
Database: Harmonizome dataset GlyGen Glycosylated Proteins
Link: https://glygen.org/glycan/G43669FQ
Set type: glycan
Association: protein-ligand (chemical) associations curated from protein association studies
Measurement: association by literature curation

Genes (8):
APOD BGN CTPS1 FMOD HP LAMP1 ORM2 UMOD
